VASP
Homo sapiens, Harmonizome dataset Pathway Commons Protein-Protein Interactions

vasodilator-stimulated phosphoprotein. Vasodilator-stimulated phosphoprotein (VASP) is a member of the Ena-VASP protein family. Ena-VASP family members contain an EHV1 N-terminal domain that binds proteins containing E/DFPPPPXD/E motifs and targets Ena-VASP proteins to focal adhesions. In the mid-region of the protein, family members have a proline-rich domain that binds SH3 and WW domain-containing proteins. Their C-terminal EVH2 domain mediates tetramerization and binds both G and F actin. VASP is associated with filamentous actin formation and likely plays a widespread role in cell adhesion and motility. VASP may also be involved in the intracellular signaling pathways that regulate integrin-extracellular matrix interactions. VASP is regulated by the cyclic nucleotide-dependent kinases PKA and PKG. [provided by RefSeq, Jul 2008] (NCBI Entrez Gene Database, 7408)

Link: http://www.ncbi.nlm.nih.gov/gene/7408
Set type: interacting protein
Association: protein-protein associations from low-throughput or high-throughput protein-protein interaction data
Measurement: association by data aggregation

Genes (1726):
ATP5F1B, HNRNPM, RPL23A, GSTP1, IPO7, AP3S1, STAMBPL1, HSP90AB1, ARAP3, KIF21A, PPIA, ARL8B, RAB35, TCERG1, RANBP1, SLC2A1, ACTR2, EIF2B4, SF3B2, SFPQ, NBN, PAICS, NUP188, RPS11, SETX,
DDX46, KIF2A, API5, SEC31A, PNP, TRAPPC3, RHOT2, PRPF3, VPS36, SELENBP1, CHMP4B, TGFBRAP1, DCTN2, CDK3, YWHAH, XPO4, TRRAP, TRIM9, ALDH18A1, SMC3, PPM1B, RPS6KA1, CD2AP, DHX16, NUP214,
SMARCA5, ANXA9, CCAR1, SCRIB, VIPAS39, H2BC5, SFT2D2, EXPH5, EIF3E, RCC1, PDZD8, PPP2CA, CHD7, AP2A1, H3-4, MAD2L1, HNRNPA3, SH2D3A, RPL6, DDX47, STXBP2, STAG1, PSEN1, ITGA4, MCM3,
VPS33B, ITGB1, MVP, FLNB, RPS15, ARFGEF1, CNBP, ERBB3, GOPC, CPSF1, ATP6V1G1, MRPS28, RAB33B, SNRPA1, TUBGCP3, RPL26, KIF4A, EXOC5, HLA-B, RHOT1, AMOT, H1-5, CDC73, EIF3C, PRKCA,
EPS15, PURA, CPNE1, CDH1, ANKFY1, CDC27, LRP10, CPNE3, PAK4, DDX19A, ST13, RAB5B, NAAA, HSPA1B, CDK5, TRIP13, PRPF6, BLOC1S4, SMAP2, PLRG1, VPS28, STXBP3, GSK3B, HNRNPA0, SYMPK,
UBAP2L, HSPB1, GATAD2A, CLCN7, PGAM5, PMVK, LIN7C, AFDN, USP8, BCCIP, RPL27A, HELLS, NSMCE3, CHMP2A, HNRNPH3, HGS, BAG6, TUBG1, ABCF3, ITGA5, STX3, ERLIN2, PES1, DNAJC13, GRB2,
ACAP2, STX17, POLD1, RPL18, CKAP5, XPO6, RMND1, KRT9, TBC1D9B, SGK3, CDC16, RBBP5, PDIA6, ACAT1, DST, THRAP3, COPZ1, RUVBL1, TRIM28, PSMB2, ANXA1, PELP1, WASHC2A, RPS6, MIF,
DYNC1I2, WIZ, RPL4, H2AZ2, IMMT, SEH1L, RBM15, RPS25, DNM1L, LONP1, HNRNPC, YWHAZ, INPPL1, COPA, DDOST, ARHGAP35, LEMD3, LAMTOR3, SKP1, ATP5F1C, ASPSCR1, PSME3, CAPN1, MRPL13, PTPN6,
FIP1L1, PRKACA, GBF1, GALK1, SNRPE, MYH7, RPL18A, GBA1, EDC4, HBE1, TIAL1, MAPK8, EIF3F, WDR18, SEPTIN9, KRT18, CIB1, SMARCAD1, ARL1, TUBGCP2, PDS5A, EXOC8, ARHGEF2, VAC14, DDX42,
SNX8, EIF4G2, VRK1, ACTBL2, KRT5, SNUPN, PARP4, PIN1, PARP1, CAPG, SAR1A, NELFB, YWHAQ, BAG2, PHF5A, TUBB3, SRP9, STX7, RPL13A, DDX19B, RPS6KA3, SNRPB, SMN2, ACOT11, ARL5A,
PSMA6, CDC42, FLII, GLUD1, ARF6, RIN1, RAB25, FN1, NAT10, AP3D1, SEPTIN7, SYK, VDAC1, MTOR, ARL6IP1, SQSTM1, URGCP, PRKAA1, DDB1, TFRC, MYH11, NQO1, CUX1, VPS16, DMRTB1,
TBC1D4, DIAPH1, SNX9, EIF2S1, KIF27, RSL1D1, MDH2, EPPK1, MYO18A, GOLGA7, RAB23, EIF5B, LDLRAP1, PFN3, APOE, RAPGEF4, PCYOX1, VPS37B, COPB1, RPL30, VPS29, CACYBP, TSC1, LDHB, RAB43,
H1-2, INTS1, POLE, EXOSC6, PABPN1, MSN, U2AF1, RBM3, NR2C2, ATP6V1H, MAP2K2, AGFG1, STK39, SLC25A5, CCDC50, PPP2R2A, PSMD12, LYN, PLEKHF2, RAB7A, RFC2, ATM, JAK1, NOL3, HDLBP,
CSNK2A1, HNRNPH2, CCNB1, RPS2, HSPA12A, STAT3, CHMP1B, KPNA1, CCT8, JUP, SMAD4, THOC2, FIG4, HSPE1, SRP72, PCF11, RPL31, ARHGEF1, SAR1B, LGR5, TPM1, PMF1, ARFRP1, NDUFA9, LRRC59,
LARS1, CALR, YKT6, ECPAS, ATP5ME, BYSL, GALE, ROCK2, RAB6A, PLEKHA7, RPS5, NTN4, COPS3, SNX1, PHLDA3, RTRAF, BOLA2, BCAS2, RIF1, CHD3, RPS14, SH3GLB2, TRAPPC5, ROCK1, ATR,
CCT6A, DOCK6, LIMS1, CENPV, NUP93, KIDINS220, CCT7, TUBB, ILK, PHLDA2, GTF3C3, GANAB, PLEKHA2, BCL7C, MAPK8IP3, NF1, TUBA3E, U2SURP, SMAD2, FANCI, PSMD9, RHOG, SNF8, S100A7, NCKAP1,
NR2F6, ACSF2, IST1, PSMA5, PLS1, RAB21, TRAP1, MAP2K4, DNAJC7, MCM7, DOCK2, NRBP1, EHD4, NACA, DAZAP1, FERMT1, STARD10, PUF60, MRPL43, LSM12, NEU1, OSBPL11, MDN1, IDI1, SLIRP,
ACTB, RING1, ANKRD18A, KANK2, ARHGAP8, IPCEF1, ESD, WDFY1, CCT3, RAB9A, SRP54, MAPK7, PDCD10, TSC2, VAMP7, CUL4B, RANBP17, UCHL5, NUCLEOLIN, CSNK1A1L, GRTP1, PKM, DIDO1, DOCK1, MYO10,
PHGDH, MLH1, SWAP70, PI4KA, ILF3, HNRNPK, SNRPD3, MAP4, KRT31, PYCR1, ETF1, PFN2, NCOR1, EIF4E, VPS45, NDUFA5, NR2F2, FYB1, AP3B1, CBX3, HNRNPH1, ADAM10, MYL6, HAX1, ESYT2,
RPL19, YWHAG, ILKAP, SH3GL2, SF1, KLC4, RBMX, RAD18, USP15, MYL12B, U2AF2, ACAT2, MAX, TLN1, RHEB, HSPA5, DYNLRB1, SF3B1, HSP90AA1, PSMC6, ZYX, SSB, VIM, LSG1, EEF1E1,
CTNNB1, DCC, RARS1, ACLY, PSMB5, SRSF9, KRT1, RIOK1, GTF2B, DNAJB1, TGIF2LY, SEC24C, CLNS1A, RABAC1, GPRC5A, AP2S1, ABCE1, NECAP2, DHX30, PRPF4, ACTA1, NTNG2, MYH3, RBM4, NDUFS3,
WASHC4, STARD7, CCT2, HIP1, CTTN, TLN2, PKP3, TAF1, OSBP, EPB41, SNX2, KLC2, NFIC, ACTL6A, RPL8, HCFC1, DBN1, SCYL2, SUGT1, KRT8, BLOC1S5, ACTC1, EPS8L2, STARD5, SEPTIN14,
HOOK2, EIF3I, DMAP1, EPS8, OSBPL3, STK38, HSPG2, INTS3, ARHGAP18, PSMC2, CHEK1, SNTB2, ARL8A, AK2, NTN3, KIF1A, SUPV3L1, RAB1A, IRF9, ADAMTSL4, ZNF326, RAP1A, SNX5, PSMG1, RAB20,
POGZ, TMPO, ALDOA, PCM1, SH3BP1, RAP1B, VAMP8, ARHGEF26, FASN, ITGAV, ESYT1, USO1, APPL2, GALC, PDCD6IP, CDC23, PSMD2, EIF3K, AP2A2, NUP210, GTF3C2, HIP1R, NCBP1, NSUN2, SRI,
CLIC2, YBX1, PTGES3, CHD1L, VTI1A, NARS1, CHD8, PRDX2, ARL2, TNFAIP8, PRKCD, EIF3L, GOLPH3L, BUB3, VPS26A, RAB5C, FOXK1, EPHA2, LYPLA1, PLSCR1, DIAPH3, DYNC1LI1, RPL22, UBL4A, SRM,
IPO4, CALM1, ELMO3, NR4A1, TRIM24, LGMN, ATP6V1A, ATP5F1A, LMNA, FERMT3, LRRC40, RAB17, BAZ1B, GSTO1, DYNC1H1, VCL, PFDN2, KARS1, WIPF1, PUM2, RAC1, RPL28, RPL15, DGKK, COPE,
SEC61G, SHROOM3, SACM1L, PARVA, ACTG2, AHNAK, UBE2M, CLIC5, RPL11, ATP6V1C1, NRAS, NAA15, DCTN1, PTP4A1, GNB1, NOLC1, TOP1, VCAM1, RRAS, PRMT1, EIF6, SCP2, TAP2, RALB, EIF5,
RPL13, BLOC1S2, CISD2, AQR, NUF2, MON2, VDAC2, NEK9, HLA-C, GP1BB, PCMT1, SLC25A33, TBC1D17, RACGAP1, MAGED2, XIRP1, MYL12A, PHB1, TAF12, ACIN1, MORF4L2, PDLIM5, YTHDF2, WDR33, AP1M2,
CLTC, SNRPD2, TYMS, ACTR1A, UBE2NL, PRAF2, PA2G4, SSBP1, PSMB3, PTPN1, SLC3A2, ALK, PRPF19, PRKG1, SMCHD1, KPNB1, MYH9, DRG1, CHCHD3, SET, HSPA9, TSG101, PIK3R4, TOP2A, OSBPL10,
EPB41L2, UPF2, CCT5, PLEC, CADPS2, RAB5A, RNF2, LRRC47, SCFD2, MYH2, HOOK1, RPS6KB2, BET1, RPS6KA5, HK2, EIF4A1, ANXA2, TAOK3, PSMC3, HTATSF1, TELO2, CCT4, PTK2, CUL1, RPL3,
PCBP1, ZWINT, DDX3X, SNX7, MARK2, PIK3C2B, RPL10, G3BP1, TEC, SDF4, DDX21, ABCF1, ZFYVE1, RAB2A, KIFBP, ERBIN, CCNT1, MAP2K3, BZW1, POLR2E, MYH10, PTPN11, CDC5L, TTC9C, SCARB2,
RAD50, ARFGEF2, YARS1, LAMP1, HAUS1, EXOC3, PSMC4, CPLX1, USP39, TUBB2A, EEF1B2, SEPTIN10, COG4, OSBPL8, DDX41, PSMA7, RPS27, EIF2B3, SCAP, SEC22B, CPSF7, PDCD4, SRRM1, CYFIP2, IGHG1,
RBBP4, RAB18, UBA5, PFN1, MVB12A, FAU, EEF1D, ARID1A, RUVBL2, RAC2, EMD, LAMP2, MYBBP1A, USH1C, CSNK2B, ANKRD11, EEFSEC, VPS33A, EHD1, RAB14, MCM4, MBNL1, DGKQ, ANAPC7, PPP2R1A,
EIF3H, NACC1, NCSTN, KHDRBS1, AP2B1, AURKB, H2BC12L, PKN2, NPM1, SND1, CPSF6, NUP153, RB1, FAT1, QKI, SRSF11, TARDBP, CDK11A, ARPC3, SEL1L, HSD17B10, EIF3B, RABL2A, BLOC1S6, LYPLA2,
KTI12, RTN3, GLRX3, HSPD1, BCAP29, STEAP3, PCBP2, MRPS6, TRAPPC4, ATP6V1E1, AKR1C1, SHD, EIF4H, PLEK2, PRPF8, PFKL, GSTK1, HNRNPA2B1, GTPBP4, WDR36, SEPTIN2, RSF1, IRAK1, FDFT1, STAT1,
IPO5, EXOC4, NSF, ABR, VAMP3, GOSR2, CTSH, VPS39, PLEKHG3, PAXIP1, PRPF40A, STAM, PITPNM1, SF3B3, UCHL3, SCYL1, KRT6A, MAPK13, SCAMP2, PCTP, FRMPD3, UHRF1, MRTO4, ANKHD1, ARF4,
EEF2, RPS21, DDX39B, EPN1, AP1G1, ERLIN1, RPL7, FUBP1, MPP1, HLTF, NTPCR, NAPG, RPA1, DEPDC7, HMGB2, RPL5, PFKP, PTPN23, VARS1, ADNP, ARF5, TTI1, UBR4, PABPC1, KIF5B,
ARF1, ARHGAP1, VAPB, KRT10, SMC2, MAP1S, NTN1, GOLPH3, PUM1, ARHGAP17, TOX4, SRRM2, ARAF, CHP1, TALDO1, PYCR2, ANXA4, SARS1, DIMT1, EPS15L1, TAOK1, RFC4, RPL36, BROX, SDCBP,
AFG2A, ANXA7, GRIPAP1, TM9SF1, MYLK2, YES1, INTS12, TFAM, APBB1IP, GOLIM4, PLEKHA1, VPS51, NDC80, PSMD13, EXOC1, GIGYF2, IK, LRCH4, CHMP1A, H2BC13, MARS1, HP1BP3, SNRNP200, UBE2Q1, CSE1L,
DDX18, RALY, TPM3, LPP, RPSA, SRP68, SNRNP40, NAA38, COPG1, ARCN1, MTHFD1, HBG2, EIF2S3, ATRX, COG3, STON2, SMC1A, MORF4L1, CDK1, SRSF2, NEDD1, RBM17, HEATR1, HTT, CAD,
LASP1, TPR, PDHB, RSU1, TTC19, METTL13, GEMIN4, DHX8, DHX9, TAGLN2, SART1, KRT16, IGF2BP3, UBE2L3, PAFAH1B2, RTCB, RINT1, ANXA6, TNK1, RAB8A, TUBB1, RPS6KA4, PPT1, H2AC13, PGK1,
LRBA, AKR7A2, COASY, WAPL, PACSIN2, ZNF638, PPA1, PRDX3, YIF1A, TMED1, HBZ, SEPTIN8, PHB2, RHOA, EPS8L3, TRUB1, PARVB, DUSP3, RUFY1, PLA2G4B, HIRA, RAB13, BTAF1, GAR1, KRT2,
MYO7B, ATXN2L, ACTN4, MCM5, YY1, APOBEC3C, PSMA2, ETV6, DECR1, OLA1, RPS3, XPO7, PRDX1, ERGIC3, GNAI1, RAB1B, STAT5A, MAPK1, VPS35, TNPO1, RCOR1, FARSB, PPP1R9B, KIF2C, SNRPF,
ATG5, UCK2, REPS1, ACTN2, GNAI2, CDKN2AIP, EIF2B2, MRE11, CAPRIN1, CDIPT, CHMP5, CLP1, HNRNPDL, POP7, TBC1D10B, IQGAP3, RAD21, KDM1A, WASF2, APBB1, MOSPD2, SCAMP3, NUP155, UNC93B1, GDI2,
WLS, ATP6V1D, ACTG1, EXOC7, HNRNPA1, HMGB1, MAPKAPK3, USP9X, GTF3C4, EIF2S2, TK1, TXN, CDC42BPB, SH3GLB1, EIF2B5, XRCC5, SF3B4, SEC23B, LUC7L2, AGK, RABL6, HBA2, ACSM3, RPS26, RAPH1,
CFL1, PTPN9, NCAPH, TUBA4A, RPL7A, AURKA, NIPBL, APRT, RANBP2, CELF2, RPN1, SUPT5H, RIC8A, SPTBN1, SNX15, SMARCC2, SEC61A1, STIP1, WASL, PSMA4, RAB11B, CSNK1D, TBC1D15, FEN1, TJP1,
TGM2, CAPZA1, COPB2, SRSF7, CLPB, BZW2, SMARCB1, BRD8, SNX27, ORC2, RPS4X, ACO2, PSMG2, NUP205, SNRPD1, DPF2, RPL12, CANX, IGF2BP1, SDHB, ANKRD17, DDX6, ARPC4, PITPNA, CBL,
CEP250, RALA, ANXA11, AP1S1, BABAM1, GNA14, SMC4, MAD1L1, PDCD6, BUB1B, PAAF1, SNX3, SLC25A1, PCNA, RPS9, ARAP1, ENO1, PPID, NAPA, PITPNB, VPS52, TUFM, ACACA, EIF2D, PRKCB,
SFT2D3, FNBP1L, UBL5, AARS1, MTREX, ATP6V0D1, CNPY3, NSUN5, MOB1B, COPS5, ARL15, TXLNA, ERGIC1, UTP18, GULP1, PFKM, WAS, STX12, ASNS, SYNE2, GNAQ, PTK2B, IARS1, ULK3, PICALM,
MCM2, GNA11, PSMC5, CAPZB, GAA, G3BP2, CPSF4, RPS13, PPP1CA, VTA1, CORO1C, SNPH, PAK1, TAF9, FSCN1, HNRNPF, RPL21, KIFC1, NSMAF, NDUFV2, LMO7, COPG2, MLKL, DOCK5, FYTTD1,
ATAD3A, LCP1, RPS15A, BNIP1, MYC, ORC3, ADRM1, RPS8, MYOF, KRT17, HNRNPR, RPL10A, RAP2B, HSP90B1, SF3A1, PABPC4, VPS25, ATP5PO, UBE2N, HBG1, PPP5C, MSH6, ANXA5, RBM45, MAPKAPK2,
CAB39, PDHA1, VPS4A, ACOT13, PRDX6, PDAP1, BUB1, G6PD, MYO6, CACNA1S, PPIH, PWP1, VPS18, SNX6, GSDME, LARP1, PLA2G4A, KMT2D, ELAVL1, EIF2B1, EIF3D, SRSF5, H2AC1, RPS20, LRPPRC,
TOM1, DDX1, TTN, GMPS, RPS18, MRPS23, RPS28, IPO9, DOP1B, ECSIT, PPP1CB, TMED10, DAB2, NCAPD2, STMN1, SEPTIN11, CLTA, EEF1A1, MRPS34, PLEKHA5, GSN, WDR5, IGF2R, OXSR1, UAP1,
PDS5B, POLR1C, NEK6, MSI2, RPL17, PDLIM7, UPF1, RPL38, HNRNPAB, DHX15, SNX14, PIK3R1, DYNC1LI2, ATP6V1C2, EXOC2, LRWD1, SNU13, RFC5, SDHA, MAP2K7, LDHA, H1-4, STX4, HDAC2, CSNK2A2,
MTA2, RAB10, TARS1, SYNJ2BP, RPS23, STRAP, RPL35, EPRS1, UNC45A, SNX4, SART3, NIBAN2, PRKAG1, RAB19, SNAP23, SPECC1L, IMPDH2, RAP1GDS1, DNMT1, KRT19, H1-0, CLASP2, DCTN3, ALYREF, SLC30A9,
CPSF3, PRKAB1, TKT, AP3M1, SIGMAR1, BLM, RRAS2, EPHB2, SMARCC1, NUP37, EXOC6, POLR2A, RBX1, GNAS, SHB, BCLAF1, DNAJA1, GOLT1B, FLNA, TP53BP2, BAZ1A, GOSR1, SNAPIN, HBS1L, ARHGEF10L,
KHSRP, CHMP6, USP42, SEC61B, CLTB, COPS6, PSMA1, CLIC1, ANXA3, EPB41L5, SEC23A, NCOR2, AIDA, STX18, TOMM34, TTK, MYO15B, SNRNP70, BAIAP2, FLOT1, MCM6, TUBB6, GLYR1, PTBP1, CSNK1A1,
SRP14, TIA1, CTSA, CAND1, RBM39, CORO1B, STAT6, NONO, STX16, RPS19, SMARCD1, VAPA, DDX5, PPM1A, AP1B1, ALDH1B1, PSMA3, WASH2P, SNRPA, PNN, SCAMP1, ZW10, RABEP1, SNAP29, DES,
CTSD, PSMC1, ACP1, XRCC6, HAUS3, EGFR, SRSF1, RAB3GAP1, ERGIC2, ERMAP, SUB1, KPNA2, CIRBP, NELFCD, RPS3A, DARS1, GTF2I, DTNBP1, PPIL1, MACROD1, GAPDH, BLVRB, ITPK1, EIF3G, POLR2C,
LMNB1, RPS7, ANP32B, H1-3, CCND1, SYNCRIP, FGD4, TP53, VAV2, CTNND1, RCC2, STX5, KNTC1, YWHAB, SRP19, SMARCE1, HSPA8, CLN5, CSK, FGD3, PAFAH1B3, HADHA, CNN2, MAPRE1, IGF2BP2,
PLK1, UBC, ATG3, CNOT1, AP2M1, EBNA1BP2, RPA2, BIN1, SNRPB2, CPSF2, RIMS1, STAT5B, GM2A, PPP1R7, ATP6V1F, BANK1, PPP4R3A, ZFPL1, HNRNPU, VCP, EMG1, TTLL12, FLNC, TWF1, GART,
KIF20B, SHOC2, YTHDC2, YWHAE, NOP58, RHOF, TBC1D1, SNX12, EVL, DSP, FBL, RABL3, RPL23, NF2, LGALS1, PPP2R1B, WIPF2, PIK3R2, RASL11A, HNRNPL, XRN2, FUS, ANLN, DDX17, ATP6V0C,
MACF1, SMARCA2, PRKDC, RAE1, NUDC, PRKAR2A, DDX39A, S100A8, PSMD1, BRIX1, USE1, RPS24, FKBP4, SF3A3, PRMT5, ATP6V1B2, CDK4, ABI1, MSH2, THOC1, SCAMP4, CSTF3, COMT, NUP50, DLD,
GNAI3, PLIN3, PSMB1, ENAH, NDUFA2, CASK, RAVER1, PBRM1, SEC31B, SNX13, MBD3, GTF3C1, RNH1, RPP38, TCP1, TRIP12, PRRC2C, XPO1, PDCD5, SSRP1, CHD4, BLOC1S1, CDC42SE2, TJP2, TAP1,
MEMO1, LANCL1, PLEKHH1, HMGA1, ITSN2, H4C6, RACK1, AIMP2, FHOD1, ATG7, WASHC5, YBX3, USP48, RANGAP1, COG5, PSMD11, MYL4, NUDT21, KLC1, CDK9, PSMB6, RPS16, MRPL19, GADD45GIP1, RAB3GAP2,
NHP2, RPL29, RPL24, CHERP, COMMD3, MACROH2A1, RBM10, SRSF3, GTPBP1, SAT1, EFTUD2, XPO5, STOML2, ZWILCH, BCAP31, H2AX, STOM, BMP2K, PSMD3, SPC25, SIPA1, RBM12, RPS10, WDFY3, MED4,
PRPS2, ACTA2, TUBB4B, DNMBP, VPS11, CDK12, H2BC11, CYCS, EIF4G1, SPTA1, FUBP3, DYNLL1, MAPK14, MAPK3, XPOT, ILF2, GNB1L, NAGLU, KIF11, ACTN3, SPTAN1, MYH13, WWP2, NCAPG, VPS4B,
GSPT1, TES, MYL3, GCN1, RBM14, CTNNA1, NTNG1, NKIRAS2, CAP1, IQGAP2, TPX2, PICK1, QARS, RBBP7, SRSF6, RFC3, RPLP0, SCFD1, EIF4A3, SNW1, AKT1S1, HDAC1, CAPNS1, GATAD2B, ACTR3,
NDUFS1, HNRNPD, EXOSC10, ANAPC1, IQGAP1, H1-6, TBL1XR1, DNM2, MATR3, AFG2B, GAPVD1, DDX23, INTS13, RPLP2, CDC42BPG, ASAH1, LSM3, RPL14, EIF3A, RAN, PSAP, C1QBP, SNX17, TXLNG, PPP4R2,
FLOT2
